# BMP receptor binding

Organism: Xenopus tropicalis
Source: Gene Ontology annotations
Aspect: molecular function
Evidence codes: IBA biological aspect of ancestor; IDA direct assay

Binding to a BMP receptor.

Genes annotated directly (1):
- rspo2 (R-spondin 2): enables, IDA PMID:35032551; IDA (part of negative regulation of BMP signaling pathway; part of lysosomal protein catabolic process; occurs in extracellular region) PMID:35032551; IBA

Identifier: GO:0070700
Synonyms: bone morphogenetic protein receptor binding
Parent terms: is a transmembrane receptor protein serine/threonine kinase binding
